Compound: CITICOLINE SODIUM
Species: Homo sapiens
Database: DSigDB
Evidence: ChEMBL activity

Targets (1):
- EHMT2 (euchromatic histone lysine methyltransferase 2): Potency 10000.0 nM
